Organism: Homo sapiens
Source: Enrichr library Rummagene transcription factors
Set type: gene sets mined from supplementary tables of open-access papers
Resource: https://rummagene.com/

Genes (1214):
TNS3, NOD2, MORN4, TSPAN7, KLF9, TMTC2, DOCK6, AMZ1, ZBTB47, CERS1, TMEM45A, MAS1, PDXK, MYO18B, EFCC1, RBFOX2, HLA-DRB4, PTPRU, PTPRH, KCNQ1, HHIP, CCDC8, CCDC24, HSH2D, ZBTB16,
DNAJC12, RTL8C, LMTK1, CXCL1, CDH4, ITGA7, GAREM2, NKAIN2, TPST1, JHY, MYL4, TBX1, TMEM8B, SKIDA1, VWF, ADCY6, ADCY2, CYSTM1, CFAP47, SLC7A2, S100A10, GLP1R, HOXA6, APOC1, CD276,
KLC2, SNX33, SERPINF1, COL6A1, MAMDC2, CEBPA, PPARGC1A, CRIP2, SIGLEC11, BTBD19, WT1, CPED1, TFCP2L1, ARHGEF5, PARD3, VIPR1, PHKA1, PPFIA3, BASP1, HBQ1, HOXA9, APBA2, IQSEC2, NHERF2, ZDHHC11B,
DSC2, KCNK5, SLC2A8, HBE1, LEF1, GSG1L, ALS2CL, TRPM4, NHSL3, HBEGF, NKX3-1, GRIN2D, EIF1AY, GSDME, LRMDA, FZD7, SLC24A3, RBPMS, GSTM3, ESPNL, HOXB7, SLC28A3, GP6, COL5A1, UGT2B7,
DLG4, HOXA10, IGFBP4, PRICKLE1, UBTD1, RHOC, CRACD, CFD, RET, PALD1, COCH, CYP7B1, ALOX5, ADPRHL1, L3MBTL3, EIF1AX, LDLRAD3, CPA3, P3H3, SEZ6L, PMEPA1, KAZN, LYPD6B, COL4A5, DUSP4,
RHOB, PHLDB1, PLD4, NKD1, UGT2B28, SLC25A23, LPAR4, ITGA2B, MME, GIPR, BANK1, PKN3, CHI3L1, ALAS2, ANK3, MAP3K8, ZFP3, MAPK11, CTDSPL, TPPP, LGSN, OBSCN, IL4R, CSF2RB, MEX3B,
HBB, SH2B2, LTBP1, GNPDA1, G0S2, GRAMD4, RBPMS2, IGFBP2, SUCLG2, NPAS1, F3, RUBCNL, ADAM8, PVR, CSTA, VDR, DCHS1, DGKH, LRP12, SCHIP1, KEL, FKBP9, USP2, HTRA3, NT5C3B,
ST6GALNAC2, DMXL2, ATN1, PREX2, ALDH2, TCEAL3, PRRG4, PRR16, LPAR6, COLEC12, CASKIN2, DYNAP, NOG, ATP10A, MCTP2, PLPPR3, SIGLEC10, HDC, SEMA3A, TEAD4, GALNT5, GSTM2, PCOLCE2, AKAP6, PTPRF,
UGT2B10, P2RX5, PLCD3, LAMB2, KLHDC8B, PROM1, DPYSL3, PAQR9, ZFYVE9, LOXL1, NRBP2, ST8SIA6, NCF1C, TTC28, HLA-DRB3, FSCN1, DYNC2H1, SLC36A4, CLDN10, PAK6, MPP3, PLCD1, LMTK3, TESC, TBC1D8B,
SHTN1, TREM2, LPO, MMEL1, CERS4, PTK2, MAOA, AP5B1, MPIG6B, LDLR, RELN, AOX1, COL27A1, ADAMTS1, PRXL2A, KRT18, MGAT3, TRMT9B, MYL9, ADRB1, RAB34, DCLK2, ABO, MEST, HBA2,
TMEM121B, HOXA7, HOMER3, SLC2A9, FAT1, RTN1, NUDT11, TM6SF1, CAPN2, HOXA1, RTL8B, CMTM8, SORL1, SOX18, NDFIP1, CHRM3, FOSL1, NHSL1, ADGRG3, AIF1L, IFITM3, CACNB1, CTTNBP2NL, ITGA3, PTPRG,
PTGR1, HSPA4L, DPPA4, BACE1, SLC14A1, TYMP, HOPX, IL12RB2, SOX13, CGREF1, MMP2, P2RY1, RNF217, HCAR2, SCN3B, PTMS, SAMD13, SLC4A1, MAN1A1, EHD4, PTGER3, SULT1C3, CCDC175, TRIP10, CES1,
TNFSF14, SEZ6L2, OSBPL6, CLDN9, RAB38, PLEKHA6, EPS8L1, ANXA8, GLB1L, LPAR1, ITGA11, ABCB1, STK33, SLC6A12, PLIN5, MT1X, GABBR1, PSRC1, METRN, RCOR2, GPC4, BAG3, HOXA5, KCNH2, MAFF,
FBLN2, KDM5D, HOXB6, ADGRG1, MUC19, SERINC2, SLC7A8, MAP3K5, DEPTOR, PPP1R14A, GYPC, ZNRF3, SMIM10L1, GNA12, CYP4F3, DOC2A, SPOCK3, HIPK2, PBX3, CD9, RAC3, ADAMTS7, LAMP5, KCNC3, ACP6,
CES3, ASIC1, GPC1, SCRN1, RHBDL3, ETV5, LIMS2, GMPR, DTNA, SLC40A1, SVOPL, EMILIN1, PALM2AKAP2, STX1A, SYDE1, ITGA2, PAQR8, TBL1X, ADGRG6, TLCD5, EPN2, CPNE2, SELENOP, KRT23, NOXA1,
ALDOC, CCNA1, CD38, FRMD6, BIK, MCTP1, CYYR1, TMEM231, ARC, CD96, ACVR2B, MTA3, PTK6, PRKCA, MTARC2, ASAP2, HPGD, IGF2R, CTSE, CCDC112, L3MBTL4, ITGB5, CLCF1, GBP1, PTX4,
LRATD2, PLPP3, GALC, CACNB4, EPB41L2, PRKCZ, TMOD1, NDN, AHSP, STAR, THRB, ACKR2, PTPN14, JUN, HOXA2, CFAP46, RUSC2, SYNPO, MPP2, FGFRL1, ZNF697, PRR5L, MAGI2, GABRE, NACC2,
TRIM46, VSIG2, IQSEC3, MRAS, HOXA4, XK, GPR174, CAVIN1, LMNA, MANSC1, NPR3, HBG1, ZDHHC11, GRIP1, C2, EGR1, CHIC1, TPO, BMPR2, LRRC28, GLB1L2, GRB10, SGCB, SORT1, LTBP4,
SMIM24, MYCN, CEP170B, BEST1, TRERF1, ACY3, SMIM1, IGLL5, BAALC, PLAAT3, IGSF9B, PCCA, LMO4, CCDC106, P4HA2, PRR15, CCDC152, COL14A1, FBN2, BHLHE40, SLC16A1, ADGRB1, MATN4, PIK3R6, CDC42BPA,
CLIP2, GGT7, PNPLA1, BMP3, REXO5, HOXB2, CRYBG3, F5, CLU, CES1P1, MED12L, SPON1, TCEAL5, RGCC, SIDT1, H2AC25, TBL1Y, BCL6B, STYXL2, GPR153, EGR2, MPZL1, EXT1, WNT11, GBP3,
TRPS1, PHETA2, ADD2, LGALS3BP, CAMK1D, PPA1, EGR3, DUSP5, DOCK1, CACNG8, CD244, DGKG, VLDLR, CPXM1, SPRED2, SLC8A3, CTSW, CDK15, ELN, CCN3, ACE, TRO, SACK1H, NECTIN1, DCN,
ITPRIPL2, SP140L, SHANK1, ITGAV, SLC22A15, MYRF, FOXC1, PALM, SRGAP3, UNC13B, ADAMTSL4, SHD, IL2RA, TPPP3, CSTB, EHD3, TESPA1, TMEM92, DDO, DDR1, CSRP2, ABI2, TOM1L1, ARHGAP21, SYNE3,
ARMCX1, RSAD2, MYCT1, SYTL4, CD177, HLA-DOA, CHD7, DUSP6, LAPTM4B, LHFPL2, SYCP2, RHBDF1, PAPLN, ITM2A, CD84, ANK1, KIF17, PAWR, B3GNT7, MAP1LC3A, PLXNC1, TSLP, AVPI1, DLC1, BAHCC1,
DZIP1, FLNC, NDRG2, EVC2, LAT2, SEL1L3, MEX3A, PKP2, EPS8, SNX10, SMCO4, VWA7, TLR5, TRAT1, PTGER1, SNAI1, ADGRA2, PLEKHG4, PXDN, ZNF521, GYPA, SH3RF3, IRX5, ZNF385C, TLCD3A,
PYHIN1, SH3BP4, ZNF112, SPRY1, ILDR2, PIEZO2, MACROH2A2, FAM171A1, ELANE, ITGA9, CEBPE, SPAG16, FHL1, CITED4, CD109, IGSF9, STAP1, RTN4R, MYBPH, OPLAH, RIN2, ROBO3, CNRIP1, SMO, SLC2A3,
ECM1, APBA1, TRIM32, BMPR1B, CXCL2, CDKL5, SLC44A4, CDK18, VAV2, LY86, ARHGAP32, SPIRE1, MMP17, DLGAP3, PC, TNNT3, ZNF503, KCTD17, CHST12, ADAMTS14, TMEM163, ACSS2, SAMD11, MEAK7, SELENBP1,
TYRO3, MFSD2B, SEMA6B, CPNE8, SLITRK4, UAP1, SPRED1, OCLN, EPHB3, ABR, TM4SF1, FOSL2, TSPAN13, BHLHE22, ASGR1, KLHL17, MELTF, RUNX1, MMP14, LHFPL6, DDIT4L, PARD6A, MYO1C, ADAMTS2, HSD3B7,
PTPRS, HDX, VSTM4, ZFPM1, LAMC3, MARVELD2, GPR157, BEX2, CROCC2, CYP27A1, TRIB3, SH3TC2, TNFSF13B, AIFM3, CTNNA1, CELSR1, KLHL13, UGT2B15, SPTBN2, TNNT1, MAP3K15, UGT2B11, CD52, LCT, HCAR3,
SACK1G, ANO7, PTP4A3, RELL2, GPR162, MMP19, MFAP4, TDRD9, MPP7, CD4, ST8SIA1, NPTX2, DAGLA, SETD7, SLITRK5, DSG2, MAP3K6, HOXB9, S100B, GNA11, ECHDC2, PCDH10, RASSF8, MTARC1, MYO7B,
DNTT, PPFIBP1, HPGDS, MDK, MICU3, NPTX1, SLAIN1, LDLRAD4, ACSBG1, FAM171B, DST, CCDC3, CALCRL, GRN, NLRP1, LGR4, CEACAM19, KLF1, ULBP2, S100Z, CYFIP1, ENO2, KRT17, OSBPL1A, GYPE,
FAM178B, MSS51, PTH2R, TTC9, NAMPT, RRAS, AASS, ESPN, MXRA7, GFI1B, ZNF880, INAVA, IRX3, RASAL2, LOXHD1, ZFP57, RIPOR3, HIP1, AQP3, CACHD1, GCAT, RTL8A, EMID1, NINJ1, IRF6,
PDZD7, VANGL1, SIGLEC5, GLIS3, CMPK2, WNT7B, ZNF205, FLT4, HLA-DRB5, CCDC57, ZNF185, GBP2, CSRP1, UNC5B, SLC4A11, ZCCHC14, CAPN5, IRX1, MECOM, S100A16, CLEC4D, TRIB1, SEMA3F, KLHL33, KRT8,
PLK3, IL13RA1, BAMBI, SAPCD2, RNF144B, MPZL2, P2RY2, MEX3D, EMP1, GPA33, PDGFRB, ULBP1, KRT13, DEFB1, RAB44, ARAP3, ANXA5, CSPG4, MFSD2A, FOSB, PRF1, CACNB3, HLA-DRB1, PPP1R27, KLF2,
ST7, FAM20C, RASGRF1, KCNH8, IGLL1, LRRC3, JPH4, CHRNA6, RUNX1T1, KCNE3, FKBP10, ACOT4, EMILIN2, CYSLTR2, UGT2B17, HOXB5, SSC5D, CIBAR1, ID1, ROBO4, CD200, CBX2, MNDA, CD7, CYTL1,
SLC26A6, CNTN1, TTLL7, RAMP1, SKI, FZD6, MARVELD1, BUB1B-PAK6, LPAR3, CRYGD, SORCS1, PTGFRN, IRS2, SHROOM4, CCL1, AP1S3, SLC52A3, PNMA8B, CRISP3, PPDPF, IKZF2, HENMT1, MPO, STARD8, LY9,
GPAT3, DACH1, CNN3, AGR2, CACNA2D4, HSPB1, MKRN3, NCF1B, TMEM9, DIXDC1, DEPP1, HBD, NKD2, FCHSD1, CILP2, SYCP2L, TRH, NUDT10, POU4F1, ARL4D, SPINDOC, SNCAIP, LRG1, SLC16A2, ZMAT3,
PLEKHG5, NFAM1, NKX2-3, NPDC1, SEMA4C, SLC35G1, CASP6, MMP15, ZBED3, CDH26, NOTCH3, MATN2, EVPL, MAEL, RHOBTB3, DOC2B, UST, GRAMD1B, LMX1B, AK5, TPM2, ARHGAP22, TSPO, C3AR1, TLR4,
ACCS, CDKN2A, CD36, HOXB3, TCF15, HS3ST4, CCDC170, STK32B, KCNJ11, RAB7B, STARD4, SUCNR1, VPREB1, SCARA3, CLEC4E, PROS1, F13A1, TNFAIP2, CAVIN2, DGAT2, TUBAL3, OLFML2A, TTC12, TUBA4A, USP27X,
CYP46A1, AHNAK2, PHACTR3, NAALADL1, SCG2, SP140, CDH9, HOXB8, ANXA2P2, SPTA1, EVC, EREG, B4GALT6, TSHZ3, NECAB1, SPR, FGD5, SOFU1, PADI2, PBX1, NID1, PACSIN1, PKLR, KIF16B, ZNF608,
ICA1, TUBB6, APP, TCN2, KBTBD11, MPV17L, CPNE7, BCL9, ZDHHC15, PPARG, MDGA1, NAV1, SORCS2, PTGS1, ADAMTS5, PTX3, PTGIR, SGMS2, C1QTNF4, KIRREL1, SYT17, ANXA8L1, PYCR1, SCN9A, TUSC1,
CLEC2L, CDCA7, AGAP3, TCEAL9, SERPING1, ADAMTS3, EHD2, ZNF334, DNM1, EPB42, CDC42BPB, CD48, BEND6, GARNL3, SLC29A2, INPP5J, CDKN1A, PEAR1, CD34, GABRR1, GPR173, CCSER1, MGLL, STAM, GATA1,
BAIAP2, MEIS1, MACC1, HDGFL3, SMARCD3, ATP13A4, PCDH9, GSAP, PLAUR, TRIB2, PIR, TNFSF9, TAMALIN, RXFP1, LRFN3, USP9Y, DLG5, UGT2B4, ABCC6, KLF4, EYA1, JUP, FRMD3, SFXN3, EIF5A2,
SMAD7, PRSS21, KCNMB4, UTY, AADAT, NEGR1, SLC35F2, TREM1, RTN2, MFSD6L, SIRPA, KCNA6, FAM110A, PNMT, FAM221A, CFI, ZNF704, TNFSF12-TNFSF13, CXCL3, ABHD17C, HAL, CYP2S1, NRG4, GNG11, LRP6,
TPD52, JAG1, CDH2, MSLN, ANO5, TIFAB, ASS1, PRTN3, RAB13, BACE2, LIN7A, SPRY4, TP53I11, SACK1A, ALDH3A2, ZC3H12A, UMODL1, HNMT, TANC1, CARD9, PRRG1, MT2A, CST3, OBSL1, SIGLEC16,
VNN1, DRAM1, ABTB3, GTF3C5, MS4A3, FZD2, PXDC1, ESAM, SORBS3, SULF2, HOXA3, FAM124A, NRGN, SOCS1, GYPB, NAALADL2, TFR2, STX2, TMEM14A, ULBP3, IL2RG, CLEC11A, SERPINB10, GATM, SPATS2L,
ANXA2, MAP3K20, H1-0, PHLDA1, RAB33A, EPOP, ANO8, SULT1C4, ARPIN, SLC5A5, CCDC149, GPC6, HOXA11, FAM43A, TMEM52B, AR, PCBP4, STOX2, ARPP21, GFI1, SERTM2, JCAD, MSRB1, NSMF, AFDN,
TAFA5, CCL20, ST18, STXBP1, HBG2, TP53INP2, CNNM1, CIITA, SIGLEC14, SLC35E4, RIN1, NCF1, LAMC1, ASPNAT, SMAD6, TBC1D12, SARM1, CTSG, CHPF, NRG1, CPD, ZNF711, ANKRD50, CALN1, SDSL,
AGXT, MUC4, EEF1A2, CA3, EBF4, UGGT2, TP53INP1, SLC2A5, HBA1, PPP1R9A, RHPN1, IFITM2, LIPC, ADCY9, CORO2A, SLC2A14, PTPRM, NR6A1, HOXB4, HVCN1, FGF13, HGF, DTX3, LONRF3, DHRS3,
LYST, SERPINH1, LOXL4, HMGA2, PRDM16, SLC27A6, PER1, JAM3, PM20D2, BEX1, TNFSF12, PHGDH, ZNF462, BST1

Gene list: PMC9894241-pnas.2211429119.sd05.xlsx-G4 REST-Dataset S6 Differentially Expressed Genes In G1-G8 REST
Study: PMC9894241
